Organism: Mus musculus
Source: miEAA, miRWalk GO mature

microRNAs (2):
- mmu-miR-124-3p
- mmu-miR-758-3p

microRNA set: GO0004740 pyruvate dehydrogenase acetyl transferring kinase activity
